# RFX3

Organism: Homo sapiens
Source: miEAA, NPInter mature

microRNAs (40):
hsa-miR-10a-3p, hsa-miR-1252-5p, hsa-miR-126-3p, hsa-miR-15a-3p, hsa-miR-15b-3p, hsa-miR-16-1-3p, hsa-miR-182-3p, hsa-miR-195-3p, hsa-miR-208a-3p, hsa-miR-208b-3p, hsa-miR-218-1-3p, hsa-miR-221-3p, hsa-miR-299-3p, hsa-miR-3065-3p, hsa-miR-30a-3p, hsa-miR-30b-3p, hsa-miR-30c-1-3p, hsa-miR-30d-3p, hsa-miR-30e-3p, hsa-miR-3126-3p, hsa-miR-3128, hsa-miR-3156-5p, hsa-miR-3185, hsa-miR-33a-3p, hsa-miR-342-3p,
hsa-miR-382-3p, hsa-miR-409-3p, hsa-miR-424-3p, hsa-miR-4291, hsa-miR-485-3p, hsa-miR-513b-5p, hsa-miR-545-3p, hsa-miR-548p, hsa-miR-548u, hsa-miR-549a-3p, hsa-miR-569, hsa-miR-615-3p, hsa-miR-660-5p, hsa-miR-664a-3p, hsa-miR-944
